Organism: Homo sapiens
Source: Harmonizome dataset PFOCR Pathway Figure Associations 2023
Set type: pathway

Genes (8):
AKT1, EGF, EGFR, INS, INSR, KRI1, PDK1, SGK1

Set: PMC3227454__F2
Epidermal growth factor and aging: A signaling molecule reveals a new eye opening function (Pathway Figure Optical Character Recognition, )
Study: PMC3227454
Link: https://pfocr.wikipathways.org/figures/PMC3227454__F2.html
